Set: dpr2
Species: Drosophila melanogaster
Database: FlyEnrichr library GO Biological Process 2018
Set type: genes annotated to a Gene Ontology biological process

Genes (62):
Ir40a, Or33a, Or22b, Or59a, Kap3, pros, dpr7, dpr9, CheA56a, dpr14, Cyp6w1, CheB53a, dpr13, CheB42a, Gr36b, Or22c, Or59c, Gr39a, CheB42c, CheB53b, Or23a, Gr39b, dpr19, SKIP, Or33b,
Gr93b, Obp83cd, lush, dpr16, Dyrk2, dpr15, Ir100a, Or47b, Orco, dpr17, mew, Ir31a, dpr8, Or22a, Ir76a, Gr93a, Or46a, dpr12, CheA46a, Or33c, Gr93c, dpr11, Or59b, Obp83ef, Cam,
Or47a, Ir64a, CheB42b, dpr18, Gr93d, Gr36a, dpr10, Klp64D, Or2a, Gr8a, dpr20, Gr36c
